Organism: Mus musculus
Source: Gene Ontology annotations
Aspect: biological process
Evidence codes: IEA electronic annotation; ISO sequence orthology; ISS sequence or structural similarity

Genes annotated directly (1):
- Ccr2 (C-C motif chemokine receptor 2): involved in, ISS; IEA; ISO

GO term: positive regulation of astrocyte chemotaxis
Any process that activates or increases the frequency, rate or extent of astrocyte chemotaxis.
Identifier: GO:2000464
Parent terms: is a positive regulation of chemotaxis; is a positive regulation of glial cell migration; is a regulation of astrocyte chemotaxis
Regulates: positively regulates astrocyte chemotaxis
